Organism: Homo sapiens
Source: Enrichr library DisGeNET
Set type: genes associated with a disease
Resource: https://www.disgenet.org

Genes (16):
CCN2, CHGA, IFNG, IL17C, IL1B, IL21, IL22, IL23A, IL37, IL6, MMP1, MMP7, MMP9, TIMP1, TNF, TTR

Gene list: Colitis, Collagenous
